Curated gene-disease associations, DisGeNET
Organism: Homo sapiens

Solitary fibrous tumor: NAB2, STAT6
Solute carrier family 35 member A2 congenital disorder of glycosylation: SLC35A2
Somatization Disorder: IFNA2
Somatoform Disorder: IFNA2
Somatomedin-C measurement: IGF1
Somatosensory Disorders: CSF3, TTPA
Somatotropin deficiency: GH1, GHRHR
Spasm: GCG, OXT
Spasmodic torticollis: DRD5
Spasmophilia: CNNM2
Spastic: CNR1
Spastic Paraplegia 33, Autosomal Dominant: ZFYVE27
Spastic Paraplegia 39, Autosomal Recessive: PNPLA6
Spastic Paraplegia 42, Autosomal Dominant: SLC33A1
Spastic Paraplegia Type 7: SPG7
Spastic Paraplegia, Optic Atrophy, and Neuropathy: KLC2, FLRT1
Spastic Paraplegia-50, Autosomal Recessive: AP4M1
Spastic Quadriplegia: TBCD, PMP22
Spastic cerebral palsy: POMC
Spastic paraplegia 10, autosomal dominant: KIF5A
Spastic paraplegia 11, autosomal recessive: SPG11
Spastic paraplegia 13, autosomal dominant: HSPD1
Spastic paraplegia 15, autosomal recessive: ZFYVE26
Spastic paraplegia 17: BSCL2
Spastic paraplegia 25, autosomal recessive: SPG25
Spastic paraplegia 3, autosomal dominant: ATL1
Spastic paraplegia 4, autosomal dominant: SPAST
Spastic paraplegia 8, autosomal dominant: WASHC5
Spastic paraplegia type 5A, recessive: CYP7B1
Spastic tetraparesis: PCYT2, ITM2B, TRAPPC4
Special Senses Disorders: PDYN
Specific granule deficiency: CEBPE, SMARCD2
Specific language impairment: FOXP2
Speech impairment: TRPV4
Spermatogenic Failure 7: CATSPER1, STRC, CATSPER2
Spherocytosis, Type 4: SLC4A1
Spherocytosis, Type 5: EPB42
Spheroid body myopathy: MYOT
Spina Bifida Cystica: CHRNA7, GFAP
Spina Bifida, Open: CHRNA7, GFAP
